GO term: inositol-1,3,4-trisphosphate 6-kinase activity
Species: Xenopus laevis
Database: Gene Ontology annotations
Description: Catalysis of the reaction: 1D-myo-inositol 1,3,4-trisphosphate + ATP = 1D-myo-inositol 1,3,4,6-tetrakisphosphate + ADP + H+.
Identifier: GO:0052725
Synonyms: inositol 1,3,4-trisphosphate 6-kinase activity
Parent terms: is a inositol trisphosphate kinase activity
Aspect: molecular function
Evidence codes: IEA electronic annotation

Genes annotated directly (2):
- itpk1.L (inositol-tetrakisphosphate 1-kinase L homeolog): enables, IEA
- XB5961849.L (provisional ortholog of inositol-tetrakisphosphate 1-kinase L homeolog): enables, IEA
